Organism: Drosophila melanogaster
Source: Gene Ontology annotations
Aspect: biological process
Evidence codes: ISS sequence or structural similarity

Genes annotated directly (2):
- CG12895 (uncharacterized protein): involved in, ISS
- CG14757 (uncharacterized protein): involved in, ISS

GO term: protein-FAD linkage
The formation of a linkage between a protein amino acid and flavin-adenine dinucleotide (FAD).
Identifier: GO:0018293
Parent terms: is a protein modification process
